Organism: Gallus gallus
Source: miRDB v6.0
Method: targets predicted by MirTarget, scored from 50 to 100; a score above 80 is most likely real

Predicted targets, score 80 to 90 (61):
ADAMTS5 AFF1 ANKFY1 ANKRD9 ANO6 ARL4A ARMH4 BACH1 BIRC2 BRD3 CACNA2D1 CLIP1 CNOT6 CSGALNACT2 CSPG4B DACH1 DNAJC21 DPH5 ERBB4 FAR2 FARP2 FEM1C IGDCC3 ITGB3BP ITPK1
JAML KANK1 KLHL41 KSR1 LIN9 LOC101752260 LOC769510 LSM14A LYPLA1 MANSC4 MAP3K9 MAST4 MIER3 MIF4GD PANK4 PLPPR4 RASSF2 RB1CC1 RELN RETREG3 RNF38 RPRD1B SLC7A5 SNCAIP SOS2
SOX12 STAG1 STRN SYNJ2BP THAP1 TMEM47 TNFRSF13B UBE2H UQCC1 VPS26A WISP2

Predicted targets, score 90 to 100 (25):
- AEBP2 (AE binding protein 2)
- ANKRD28 (ankyrin repeat domain 28)
- ANKRD44 (ankyrin repeat domain 44)
- CNRIP1 (cannabinoid receptor interacting protein 1)
- CRHBP (corticotropin releasing hormone binding protein)
- DESI2 (desumoylating isopeptidase 2)
- GTPBP1 (GTP binding protein 1)
- JMJD6 (arginine demethylase and lysine hydroxylase)
- KAT6B (lysine acetyltransferase 6B)
- KDELR2 (KDEL endoplasmic reticulum protein retention receptor 2)
- KLF12 (Kruppel-like factor 12)
- KMT5B (lysine methyltransferase 5B)
- LOC101749460 (interleukin-31 receptor subunit alpha-like)
- MAP3K13 (mitogen-activated protein kinase kinase kinase 13)
- NEUROD1 (neuronal differentiation 1)
- NFIB (nuclear factor I B)
- NSMF (NMDA receptor synaptonuclear signaling and neuronal migration factor)
- PAPD5 (poly(A) RNA polymerase D5, non-canonical)
- PPARGC1A (PPARG coactivator 1 alpha)
- PUM1 (pumilio RNA binding family member 1)
- THYN1 (thymocyte nuclear protein 1)
- TJP1 (tight junction protein 1)
- TSPAN2 (tetraspanin 2)
- WWC1 (WW and C2 domain containing 1)
- ZRANB1 (zinc finger RANBP2-type containing 1)

Transcript models since retired from RefSeq, score 80 or more (46):
- XM_015280081
- XM_015279663
- XM_015293591
- XM_015294250
- XM_015278979
- XM_015277581
- XM_015280077
- XM_015277149
- XM_004938067
- XM_015281142
- XM_015286823
- XM_004941098
- XM_015277156
- NM_204666
- XM_015278976
- XM_015277155
- XM_015281735
- XM_015292022
- XM_015277153
- XM_015281140
- XM_015277159
- XM_015294808
- XM_015288201
- XM_015282693
- XM_015279660
- XM_015277154
- XM_420549
- XM_421038
- XM_015277147
- XM_015275228
- XM_015277148
- XM_015289059
- XM_015280082
- XM_015278977
- XM_015278981
- XM_015288302
- XM_015288202
- XM_015296562
- XM_015298224
- XM_015281736
- XM_015277151
- XM_015283456
- XM_015280079
- XM_015288303
- XM_015277150
- XM_015282980

microRNA: gga-miR-29b-1-5p
